Organism: Caenorhabditis elegans
Source: Alliance of Genome Resources disease annotations
Evidence codes: IEA electronic annotation

Associated genes (1):
- hpd-1 (4-hydroxyphenylpyruvate dioxygenase): implicated via orthology, IEA based on HPD (Hsa)

Disease: hawkinsinuria
An amino acid metabolic disorder characterized by a defect in tyrosine metabolism with transient metabolic acidosis and tyrosinemia that improves with a phenylalanine and tyrosine restricted diet and presence of the hawksin metabolite in the urine throughout life that has material basis in heterozygous mutation in HPD on chromosome 12q24.31.
Identifier: DOID:0111362
Synonyms: 4-alpha-hydroxyphenylpyruvate hydroxylase deficiency; 4-HPPD deficiency; 4-hydroxyphenylpyruvic acid dioxygenase deficiency
Parent terms: is a autosomal dominant disease; is a tyrosinemia
